Organism: Homo sapiens
Source: Enrichr library GO Molecular Function 2026
Set type: genes annotated to a Gene Ontology molecular function
Resource: http://www.geneontology.org/

Genes (42):
AHSG, AKT1S1, ANKLE2, CDKN1A, CDKN1B, DEPTOR, DNAJC3, DUS2, DUSP19, GCKR, GMFB, GMFG, GSKIP, HEXIM1, ITPRIP, LRP6, MAPK8IP1, MBIP, NCK1, NOLC1, NPM1, PAK1IP1, PARVA, PPP1R1B, PPP2R5A,
PRKRIP1, QARS1, RHOH, SH3BP5, SH3BP5L, SMCR8, SNCA, SOCS1, SOCS3, SPRY1, SPRY2, SPRY3, SPRY4, TAOK3, TRIB1, TRIB3, YWHAB

Gene list: Kinase Inhibitor Activity (GO:0019210)
